GOBP_TORC1_SIGNALING
Homo sapiens, MSigDB 2026.2.Hs, GO biological process

TORC1 signaling

Exact source: GO:0038202

Members (125):
- SAMTOR (S-adenosylmethionine sensor upstream of mTORC1)
- MLST8 (MTOR associated protein MLST8)
- RPS6KB2 (ribosomal protein S6 kinase B2)
- PELI1 (pellino E3 ubiquitin protein ligase 1)
- PIM1 (Pim-1 proto-oncogene, serine/threonine kinase)
- TBK1 (TANK binding kinase 1)
- RPS6KA5 (ribosomal protein S6 kinase A5)
- PRKACA (protein kinase cAMP-activated catalytic subunit alpha)
- CSNK1A1 (casein kinase 1 alpha 1)
- SEH1L (SEH1 like nucleoporin)
- CASTOR1 (cytosolic arginine sensor for mTORC1 subunit 1)
- TULP3 (TUB like protein 3)
- ATP6V1D (ATPase H+ transporting V1 subunit D)
- LAMTOR4 (late endosomal/lysosomal adaptor, MAPK and MTOR activator 4)
- SESN2 (sestrin 2)
- PRKAA2 (protein kinase AMP-activated catalytic subunit alpha 2)
- SMCR8 (SMCR8-C9orf72 complex subunit)
- RPS6KA1 (ribosomal protein S6 kinase A1)
- OTUD5 (OTU deubiquitinase 5)
- PRMT1 (protein arginine methyltransferase 1)
- UBE2N (ubiquitin conjugating enzyme E2 N)
- NPC1 (NPC intracellular cholesterol transporter 1)
- RPS6KA3 (ribosomal protein S6 kinase A3)
- GPR137B (G protein-coupled receptor 137B)
- RBX1 (ring-box 1)
- UBE3A (ubiquitin protein ligase E3A)
- CUL3 (cullin 3)
- NPRL2 (NPR2 like, GATOR1 complex subunit)
- AKT1S1 (AKT1 substrate 1)
- LAMTOR1 (late endosomal/lysosomal adaptor, MAPK and MTOR activator 1)
- WAC (WW domain containing adaptor with coiled-coil)
- KLHL22 (kelch like family member 22)
- ITFG2 (integrin alpha FG-GAP repeat containing 2)
- RPS6KA6 (ribosomal protein S6 kinase A6)
- AXIN1 (axin 1)
- USP6 (ubiquitin specific peptidase 6)
- SIRT1 (sirtuin 1)
- RNF167 (ring finger protein 167)
- CTNS (cystinosin, lysosomal cystine transporter)
- MAPK3 (mitogen-activated protein kinase 3)
- MTOR (mechanistic target of rapamycin kinase)
- WDR24 (WD repeat domain 24)
- DEPTOR (DEP domain containing MTOR interacting protein)
- RHEB (Ras homolog, mTORC1 binding)
- FNIP2 (folliculin interacting protein 2)
- PRKAA1 (protein kinase AMP-activated catalytic subunit alpha 1)
- ATP6AP1 (ATPase H+ transporting accessory protein 1)
- SRC (SRC proto-oncogene, non-receptor tyrosine kinase)
- RPTOR (regulatory associated protein of MTOR complex 1)
- VHL (von Hippel-Lindau tumor suppressor)
- KICS2 (KICSTOR subunit 2)
- RPS6KA4 (ribosomal protein S6 kinase A4)
- OTUB1 (OTU deubiquitinase, ubiquitin aldehyde binding 1)
- RNF152 (ring finger protein 152)
- PIP4P1 (phosphatidylinositol-4,5-bisphosphate 4-phosphatase 1)
- RRAGB (Ras related GTP binding B)
- STAMBPL1 (STAM binding protein like 1)
- UBE2W (ubiquitin conjugating enzyme E2 W)
- GABARAP (GABA type A receptor-associated protein)
- CASTOR3P (CASTOR family member 3, pseudogene)
- OTUD7B (OTU deubiquitinase 7B)
- STING1 (stimulator of interferon response cGAMP interactor 1)
- NPRL3 (NPR3 like, GATOR1 complex subunit)
- RRAGC (Ras related GTP binding C)
- SIK3 (SIK family kinase 3)
- PIH1D1 (PIH1 domain containing 1)
- ATP6V0C (ATPase H+ transporting V0 subunit c)
- LAMTOR3 (late endosomal/lysosomal adaptor, MAPK and MTOR activator 3)
- LAMTOR2 (late endosomal/lysosomal adaptor, MAPK and MTOR activator 2)
- UBE2D1 (ubiquitin conjugating enzyme E2 D1)
- GPR137C (G protein-coupled receptor 137C)
- FNIP1 (folliculin interacting protein 1)
- LARS1 (leucyl-tRNA synthetase 1)
- LAMTOR5 (late endosomal/lysosomal adaptor, MAPK and MTOR activator 5)
- SYK (spleen associated tyrosine kinase)
- KPTN (kaptin, actin binding protein)
- RRAGA (Ras related GTP binding A)
- USP7 (ubiquitin specific peptidase 7)
- MAT2A (methionine adenosyltransferase 2A)
- PSENEN (presenilin enhancer, gamma-secretase subunit)
- SZT2 (SZT2 subunit of KICSTOR complex)
- LARP1 (La ribonucleoprotein 1, translational regulator)
- RRAGD (Ras related GTP binding D)
- SESN1 (sestrin 1)
- CLEC16A (C-type lectin domain containing 16A)
- NLK (nemo like kinase)
- ATP6V1A (ATPase H+ transporting V1 subunit A)
- PRKACB (protein kinase cAMP-activated catalytic subunit beta)
- YWHAZ (tyrosine 3-monooxygenase/tryptophan 5-monooxygenase activation protein zeta)
- SLC38A9 (solute carrier family 38 member 9)
- SAR1B (secretion associated Ras related GTPase 1B)
- USP32 (ubiquitin specific peptidase 32)
- EP300 (EP300 lysine acetyltransferase)
- SRMS (src-related kinase lacking C-terminal regulatory tyrosine and N-terminal myristylation sites)
- TBC1D7 (TBC1 domain family member 7)
- DGKQ (diacylglycerol kinase theta)
- RPS6KB1 (ribosomal protein S6 kinase B1)
- GPR155 (G protein-coupled receptor 155)
- TSC1 (TSC complex subunit 1)
- ATXN3 (ataxin 3)
- MIOS (meiosis regulator for oocyte development)
- SESN3 (sestrin 3)
- YWHAG (tyrosine 3-monooxygenase/tryptophan 5-monooxygenase activation protein gamma)
- RHEBL1 (RHEB like 1)
- CARD11 (caspase recruitment domain family member 11)
- GPR137 (G protein-coupled receptor 137)
- TSC2 (TSC complex subunit 2)
- USP4 (ubiquitin specific peptidase 4)
- SAR1A (secretion associated Ras related GTPase 1A)
- CASTOR2 (cytosolic arginine sensor for mTORC1 subunit 2)
- RPS6KA2 (ribosomal protein S6 kinase A2)
- ATXN3L (ataxin 3 like)
- DYRK3 (dual specificity tyrosine phosphorylation regulated kinase 3)
- DEPDC5 (DEP domain containing 5, GATOR1 subcomplex subunit)
- ATP6V1E1 (ATPase H+ transporting V1 subunit E1)
- FLCN (folliculin)
- STK11 (serine/threonine kinase 11)
- ATM (ATM serine/threonine kinase)
- OGT (O-linked N-acetylglucosamine (GlcNAc) transferase)
- WDR59 (WD repeat domain 59)
- C9orf72 (C9orf72-SMCR8 complex subunit)
- SEC13 (SEC13 homolog, nuclear pore and COPII component)
- AKT1 (AKT serine/threonine kinase 1)
- SPAAR (small regulatory polypeptide of amino acid response)
- ATP6V0D1 (ATPase H+ transporting V0 subunit d1)
